FBXL19-AS1
Homo sapiens, miEAA, NPInter mature

microRNAs (19):
hsa-miR-200c-3p, hsa-miR-127-5p, hsa-miR-665, hsa-miR-200a-5p, hsa-miR-6884-5p, hsa-miR-340-5p, hsa-miR-106a-3p, hsa-miR-181b-3p, hsa-miR-196b-3p, hsa-miR-4306, hsa-miR-4644, hsa-miR-4262, hsa-miR-141-3p, hsa-miR-1306-3p, hsa-miR-4500, hsa-miR-485-3p, hsa-miR-136-3p, hsa-miR-185-3p, hsa-miR-6835-3p
